# H3K27me3_H1 BMP4 Derived Mesendoderm Cultured Cells

Organism: Homo sapiens
Source: Harmonizome dataset Roadmap Epigenomics Histone Modification Site Profiles
Set type: histone modification site profile
Association: gene-histone modification site profile associations by modification of histone near gene in cell or tissue
Measurement: histone DNA-binding by ChIP-seq

Genes (1229):
HES2, HOXB5, ATP6V0A4, DEDD, GALNT13, SCMH1, TUBA4B, DPF3, CLGN, CORO1A, GALR3, GRIN3B, GALNTL6, EFCAB12, CD58, PTPN18, SCAMP5, BHLHE23, SNAI1, PLCE1, MSX2P1, THRB, SMAP2, GPRC5A, HS6ST3,
STXBP2, NFIA, GPR88, GFOD1, DTNB, SLC16A11, TFDP2, TCP10L, NALCN, MAGI3, WNT10A, PLEKHF2, CLIP4, PGAM2, PKIA, VPS26B, CST6, JAM2, COQ8A, CLDN23, OCLN, LRRC75A, SNRK, FAM162B, MKLN1,
CNNM4, GPM6A, TEX22, GFRA3, SGCE, AEBP1, RAB4A, CAVIN1, PTPRZ1, LRRC8C, SNX30, DEFB1, SLAIN1, SCUBE2, COLQ, SLC30A4, CPLX3, BIRC3, DOCK8, SARM1, SECTM1, SLC25A47, SNX24, PER2, SYTL2,
MOB3C, MIR4792, NMBR, VASH2, KLHL1, OSBP2, SCN8A, LIX1L, CSF3R, OPRM1, DGKI, GMNC, LOC729911, POU2F2, FLJ45079, ATP5F1EP2, BHLHE22, WNT2, ACADL, AGTR1, MYB, GMPR, KIAA1210, TBC1D1, EFCC1,
STRBP, FAM131A, C8orf82, CXCL16, KCNK5, CELSR1, CABP1, LINC00473, DUSP14, TOX3, ANXA3, MESP1, PRRG3, LOC554223, CLCF1, HS3ST4, CAV2, SHF, DUSP9, CPNE4, PGAP4, DGKE, FAM120B, NWD2, INHA,
IL17C, PRECSIT, ZNF571, TMPPE, HTR2A, ZNF584, ZFYVE9, ERAP1, MIR4464, MIR34B, MIR193B, GPC3, KBTBD11, MTURN, CEP170B, KCNB2, PLCXD2, LINC00596, GIPC3, CACNG5, CNTNAP2, CLSTN1, B3GALNT1, PM20D2, RIBC2,
TMEM229A, ADORA2A-AS1, CCDC38, FMNL1, VWCE, SHMT2, PROM1, DHDH, EIF5A2, LOC729950, MARCHF1, FZD9, TAC1, SLC46A3, HSPA6, OPRD1, USP35, CMA1, LURAP1L, CHRNE, GRIN3A, SVEP1, CAMKV, FIGLA, FOXJ1,
FOXI3, MIR34C, NDUFAF7, RRAGD, GABRB1, SIAH3, LRRC18, MAGI2, SLC4A11, DNAH8, FRMD3, DBX2, FREM3, NDRG1, DCC, CD59, GAS6, LY6K, PMP22, PRRG4, PCDHGC5, IQGAP2, SOWAHB, OXR1, TXNIP,
LOC100289473, ADCK2, LINC02872, FBXL9P, COL5A3, PDK2, CDCP1, LONRF2, PAQR8, PANX2, PLAAT1, CAMSAP1, TF, ANKRD33, LUZP2, KLHL25, FGF4, MLXIP, KIAA0087, SKOR1, DOCK10, MIR134, PTX3, GPR101, BNIPL,
STK10, ELN, STC1, INCA1, ZNF32, RTN4RL2, PACC1, HEPN1, GJB6, UCP1, GSDME, RGS10, FBXO39, ETNK2, SLC35F2, OCA2, HMCN1, ALDH1L1, RYR2, LAMA3, STAT4, CNKSR2, RARRES2, IL1B, XK,
CD38, ERICH5, MCF2L2, HTR2C, MRAP2, ZNF365, STOX1, SGK1, SLC32A1, MTSS2, DNER, SOWAHD, TMEM51, HEY1, THBS4, NUP210, DPP7, ARRDC4, CHRNA7, HINT3, GRM3, AIFM3, UPB1, SCNN1G, HEPACAM,
HCRTR1, DES, ARHGAP40, TICAM1, POPDC1, HERC5, BPESC1, TTC3, TBC1D8, LRRC45, PLXNA2, ABHD17C, KCNF1, C1QTNF4, SLCO5A1, BMP3, IL15, PTRH1, PRPH, TMEM117, OLFM3, LDHC, TRIM25, SPDYA, MAP6,
SLC49A3, ECEL1P2, MAN1A1, RTN2, PRR14, ITPR1, PAQR5, DDAH1, FUT9, RAB11FIP3, LOC392232, RASL10A, ARHGAP24, ZFPM2, IL10RB, LMF1, B4GALNT2, FYCO1, LHFPL3, MLC1, FMN2, RFX6, DAB2IP, GHSR, SBSN,
IMPDH2, DCD, ARHGAP20, DYDC1, CCR1, MIR149, ABHD14A, LOC284080, TMEM263, CPD, LARGE2, KIAA0930, CLIP3, KCNK13, ONECUT1, POPDC3, ATP8B1, EVC2, E2F2, LMOD1, TCF24, P2RX5, SFTPA1, CCDC178, RHBG,
PLEKHG1, ASXL3, CASTOR1, HPGD, SHISA5, THNSL2, SFMBT1, SCYL1, FOLH1, LOC100505622, SLFN12, DGKK, EPS15L1, FAM3B, AKR7A3, RFPL2, STMN3, FRMD4B, MTSS1, LONRF3, ARHGEF7, GPX6, NKG7, MSI2, EFCAB13,
IGFBP1, TLE6, CASZ1, CD34, CAST, SYNPR, SLC16A10, DPY19L2P4, LOC100288974, INPP1, CREB3L3, EAF2, FSTL4, SNTA1, LRRC14B, CERKL, CRYM, CIMIP6, APH1B, NLGN2, OR2W5, B3GNT5, B4GALT7, TEX2, ZNF516,
BCL2L11, ITPRIP, PRKCB, MIR4783, TMEM98, ITGA3, TVP23A, LRRC38, SULT4A1, LOC644554, BPIFB6, GABBR2, GPR160, KLHL29, ELAVL2, TECPR2, ZMYND15, PPM1E, BMAL1, TTLL11, CEBPZ, RASEF, ZNF536, CD8B, COX6B2,
MANSC1, FLJ41941, LHX2, PLIN5, ZNF777, ABHD3, NID1, PSD2, IGDCC4, PLEK2, MLKL, ST6GAL1, PAK3, ULK2, CNOT6L, SLC22A23, MAB21L2, SGMS2, ENO4, GUCY1A2, SUSD3, PCP4, TTLL10, HCG4, PRELID3A,
SLC10A4, TTPA, C8orf48, EMP2, LRP5, KCNIP1, PCDHGC3, NADK2, ZNF600, CCDC170, BEGAIN, WHRN, RAB9B, GHR, EPHB1, TCEAL2, WDR72, ASAP2, P2RX5-TAX1BP3, CRTC1, TMEFF2, DCHS2, FLNA, OVOL2, CRH,
COPZ2, FRRS1L, HELZ2, ICA1, COLEC12, NIPAL1, CARMIL3, ELOVL2, PPM1L, NEUROG2, CALML5, NPY2R, NEIL2, MEDAG, DYNC1LI2, RUFY4, INA, PRSS55, TMEM208, NRCAM, C6orf141, PPP4R4, MIR936, ALDH1L2, SCN5A,
INSM2, FANCE, LINC00593, BNC2, FAM184B, HESX1, ZNF239, C1R, MIR346, UPK1B, MATK, LPGAT1, SDC3, ZNF483, DBNDD2, RASSF1, DRC1, ETHE1, NRAP, PCDHB1, D2HGDH, MIR320B1, ACAT1, CMTM7, GOLT1A,
ADGRG6, GREM1, PKP2, LHCGR, SMC1B, MRNIP, LRRC25, KCTD8, CC2D1A, MFHAS1, TACR1, CYP1A2, ANKLE1, IFNAR2, PAPLN, COL14A1, JUN, SHANK3, CDKL2, GUCY2D, EPHA5, KCNK6, C10orf53, SCCPDH, SLC9A5,
SHTN1, ANKDD1A, PTHLH, RAI2, EEF2, UPK2, TMEM235, SYTL1, CD37, SEC31B, SCIN, COL24A1, NCR3LG1, RADX, ANKRD18B, ZEB2, AKR7A2, C14orf132, TEKTL1, MIR1179, MINAR1, FBXO15, KCNH7, DIPK1C, KREMEN1,
TRIB3, SMAD9, NKX6-3, SNCB, NMUR1, BRS3, NRL, ESM1, SPIRE1, RGS7, ZC3H12A, MUC4, PRKCG, PTGDS, RAD51L3-RFFL, LOC731424, SH3GL3, PARP15, SHISA9, NAA80, LOC646471, C1QL3, LOC100130987, CR2, BCDIN3D,
SLC10A7, PLEKHH2, MAP3K15, PBX4, MCF2L, TLCD5, KCNC2, CAMSAP3, NPM2, OAS3, KLHL17, FOXI2, TMEM213, PEG10, LOC339529, TMC6, CAMK1D, SMPDL3A, IL1RN, LINC00426, MIR31HG, MIR152, RIMS1, PFN4, PEBP4,
TACR3, RETREG1, PTPDC1, F2RL1, FNBP1, GATA6, FIBIN, LILRB2, FOXL2NB, PHF20, OCSTAMP, KRABD3, SPINK2, SCARF1, PPP1R13B, POLD2, STAC2, EREG, PRKG1, TRPC4, NIPSNAP3B, CDH18, NPNT, IL20RA, SYNE3,
KLHL35, MYO7A, ZNF599, VPS37D, PRR29, LOC155060, NKAIN4, LRFN3, COCH, KCNV1, ACOT4, KAT2B, NAGA, GABRA2, SRPX, GRIA4, DDX60L, CDH6, ARRDC2, MAGI2-AS3, SEMA6C, AKAP7, PPFIA2, RTN4RL1, TXNDC16,
MALT1, NPPC, IFIH1, CXCL2, SUSD1, ESX1, GJB2, ANXA4, LRRC8E, AK7, NRK, MT1A, ST8SIA4, SLC7A2, GRM7, PTPRT, CYTH3, NPL, LHX4, SLC4A4, GID4, LRP2, TTC21A, HDAC9, FBLN5,
TIPARP, HRH3, OXCT1, ACE, CLTCL1, WIPF1, SCUBE1, CIDEA, BRME1, PSEN2, MIR4632, VEGFC, F2R, ZNF276, ILKAP, AMIGO3, VPS9D1, DFFB, ACADS, ZNF512B, LINGO3, MEOX2, CRYL1, PTGES, C8orf34,
NT5C3B, AFF2, SCP2, EPHA6, APC2, HENMT1, MIR4726, BARHL1, GORASP1, NFKBIE, FRMD5, EPS8, CYFIP2, SLC43A2, CISD3, MIR411, RHCG, MDGA2, CLDN3, QRFPR, PHYH, MIR203B, XYLT1, ADAM22, NOXO1,
CEP131, SNX22, ZNF385B, PALM3, EPDR1, LRRC8C-DT, IDH2, DMRTC2, MOCOS, HOXD8, MIR299, SPECC1, SNAI2, LRP3, GRP, CHCT1, CNTN5, CCDC116, FOLR3, SLC5A8, DCAF12L1, JUNB, MMP28, CHST2, GPR137C,
ENC1, ABCC4, PTGS2, LY6E, CHST1, PPM1K, SYNPO2, PLK5, LOC284294, CD1C, QSOX1, UNC5D, BMP2, LCLAT1, GPR158, KCNIP4, CSK, GSG1L, SCNN1B, HES3, DDHD2, STOM, MATN3, VWC2, IQSEC2,
FLT1, EMILIN2, SGCA, DYNLT5, PLPPR1, TNNT1, NAGS, TNS3, LCN2, RAB38, ETNPPL, SLC35D3, CYP4F22, CYP26A1, DCLRE1C, DDHD1, POPDC1-AS1, NDNF, CA13, TCAM1P, KLK9, PAH, EMID1, FNDC8, DENND2D,
ABHD14A-ACY1, FNDC1, NDFIP1, PDZRN4, CLUH, CXCL17, VSTM2B, KCNH1, ACTL10, ZNF7, FBLN7, FBLL1, HCG25, ERO1A, EGF, SLC5A5, KCNJ12, LLGL2, HSPA7, NPR3, IL10, F3, CYGB, MCMDC2, NOL4,
GPI, SERP2, SYNE2, RNF157, CPE, C8B, ADAMTSL3, COL25A1, UIMC1, NPW, PHF2, CLDN11, SYT17, ALDH2, OTUB2, SLC35E4, TGFB1, C1QB, MIR3621, BEST2, C1orf21, KIF26B, NEFL, CYP4F11, SLC9A2,
CCL24, SPINT3, LRRC56, MIR4291, APOA4, NR2E3, ERO1B, MIR382, LOC100288748, STEAP4, CNTNAP5, ASIC4, CXCL1, ARID5A, FAM149A, HGD, ZFTRAF1, CYP2U1, PCDH17, PEX11A, SPOCK2, CXXC4, ALDH1A3, EGFL6, HMGCS2,
RPRD1B, RAB42, MLN, FAM135B, LRRC58, SGK3, SYNE1, TENT5A, LY6E-DT, SLC43A1, ADAMTS20, RBP1, MYMK, LKAAEAR1, PRDX2, SLC16A2, RUNDC3B, DISP2, HYAL3, ACSL1, TRPA1, FRMD4A, BCAS4, KIF13B, MOCS1,
PARM1, SACK1C, NEK5, SLC17A4, TUBB4A, SNORA4, PTGER3, SHQ1, NKX6-2, SYT10, KRT6A, OLFM1, STK32A, SPHKAP, SNORA63, EIF4E1B, ARHGEF26-AS1, SLC18A3, TGFB2, CALHM6, FAAP20, ADAP1, RET, GABRG3, SLC66A1,
CHSY3, PGM5P2, TMPRSS9, NINJ2, LAMC3, ACSM4, BNIP5, MCOLN2, ANKRD19P, ASXL1, SLC66A3, MAP2K4, TMEM51-AS1, ROCK1P1, C7orf57, SMAGP, LOC149950, CAPN5, CTXN2, ROPN1L, MICAL1, PLAC9, RHPN2, PDE3A, TFCP2L1,
EPB41L5, EEF2K, CMTM8, CALCB, NR2E1, ENDOU, TYMP, IGFBP3, RIMS4, KLHL26, C1QTNF12, TOMM20L, CILP2, CALY, SYT12, HTRA4, OTULIN, MMP17, MEIS1, LMTK3, CFTR, ATPAF2, CYB5R1, SMO, KIF21A,
SAMD10, VWA2, ALDH1A2, REEP2, KLHDC1, SPTBN4, FLJ22184, TRIM58, DMRTA2, FGF3, FRMPD1, EPB41, MAGEL2, CLEC14A, USH1C, KHK, GRIK1, KIAA1549, CSPG4, ANO3, ICAM1, RASSF6, PTGER4, FZD6, B3GNT1,
SNTB1, OGDHL, MAP7D2, NDP, RXRA, GAB3, CNPY1, EPHX4, GPR12, CRAMP1, MIR155HG, LDLRAP1, ARC, ST6GALNAC2, RNF149, FITM2, MLANA, IFT43, ITGB8, GXYLT2, AKAIN1, FHL1, GNPDA2, CD302, PRR15,
MCTP1, GOLGA8B, BTBD6, MATN1, MFAP3L, CERS6, AQP11, CRACR2A, KIAA0319, KIAA1217, PLEKHA2, STK17A, REEP4, SP9, MIA3, NR0B1, ARHGEF26, DKK4, MIR4687, TMEM63B, PTPRN2, CNRIP1, BRI3, VWA5B2, ADRB1,
XPNPEP1, ACP5, TUBA8, PHLDA2, TAFA3, CEP104, TCEAL6, PYY, CDR2, NMU, PHETA1, EHD1, AMPH, PYGB, LOC200726, TEX26, LRRC34, TTC16, BSN, RHOBTB3, PLEC, NIBAN1, DNAH11, DAAM1, FRAT2,
MLNR, GRM2, STXBP6, VSTM4, EPO, MIR190B, DSP, CMYA5, ABCC3, CD177, MAOB, SLC38A3, ZNF284, C1QL2, CD70, GALP, PTPRU, APBB2, EFNA3, TMEM150C, TBC1D24, BSG, GPX7, TMEM184B, KCTD21,
INPP4B, PODXL2, SSBP4, TMCC2, ZG16, LINC00159, OTULINL, DIPK1A, RIPPLY2, IRGM, AGBL4, NTN4, SOX8, MIR203A, CALCR, KIAA0513, GRK1, REEP5, SYCP1, RAB6C, SORCS2, SLC25A30, MIR4285, ST3GAL5, EPHA4,
SV2C, SLC35G2, ARMH4, GKAP1, LOC146513, IGFBP2, SHISA4, ATP1B2, GPR27, FZD5, CINP, MTCH1, CXCR1, CCDC126, TMTC4, NLRP14, TP53INP1, MMEL1, FNIP2, LINC00336, POU3F2, CEP68, MPPED1, STAC, INHBB,
GABRA5, IKZF3, ABCA1, VILL, CTTNBP2, RGS11, SLC36A2, STX2, SLC16A12, LGR5, RUBCNL, ERBB4, TFAP2E, CDKL1, DYDC2, CHRNA4, ANKRD29, GLP1R, NEBL, HAPLN3, CCN3, RPS15A, MIR4752, IL12RB2, SAMD5,
SIRPB2, ERRFI1, TSPAN33, CYP26B1, PXMP4, HS3ST3A1, DRAM1, THPO, MKX, SNX20, OGFR, BSN-DT, KCNK9, ATOH8, SORCS3, CTNND2, LOX, SVIL, PRELID2, TNFRSF10D, KRT83, PLLP, KL, LRRK2, B4GALNT3,
TTI1, SLC2A13, TMCO4, LOC100270804
